# negative regulation of epidermal growth factor receptor signaling pathway

Organism: Mus musculus
Source: Gene Ontology annotations
Aspect: biological process
Evidence codes: IBA biological aspect of ancestor; IDA direct assay; IEA electronic annotation; IGI genetic interaction; IMP mutant phenotype; ISO sequence orthology; ISS sequence or structural similarity

Any process that stops, prevents, or reduces the frequency, rate or extent of epidermal growth factor receptor signaling pathway activity.

Genes annotated directly (21):
- Cbl (Cbl proto-oncogene): involved in, IGI with Egfr PMID:11823423; IMP PMID:12754251; IDA PMID:23457600; IMP PMID:23457600; 4 more
- Cblc (Cbl proto-oncogene c): involved in, IBA; IEA; ISO
- Dab2ip (disabled 2 interacting protein): involved in, ISO
- Dusp3 (dual specificity phosphatase 3 (vaccinia virus phosphatase VH1-related)): involved in, IMP (occurs in embryonic fibroblast; part of cellular response to epidermal growth factor stimulus) PMID:28759036
- Egfr (epidermal growth factor receptor): involved in, IMP PMID:11823423; IDA PMID:23457600; IEA; ISO PMID:11894095
- Errfi1 (ERBB receptor feedback inhibitor 1): involved in, IMP PMID:19710174; ISO; IEA
- Itga1 (integrin alpha 1): involved in, IMP PMID:15592458
- Mvp (major vault protein): involved in, IEA; ISO
- Nppa (natriuretic peptide type A): involved in, ISO
- Nup62 (nucleoporin 62): involved in, IMP PMID:11489947
- Psen1 (presenilin 1): acts upstream of, IMP PMID:20208556 | involved in, IEA
- Psen2 (presenilin 2): acts upstream of, IMP PMID:20208556 | involved in, IEA
- Ptpn2 (protein tyrosine phosphatase, non-receptor type 2): involved in, ISS; ISO
- Ptprf (protein tyrosine phosphatase receptor type F): involved in, ISO
- Ptprj (protein tyrosine phosphatase receptor type J): involved in, ISS; ISO
- Rnf115 (ring finger protein 115): involved in, ISS; IBA; IEA; ISO
- Rnf126 (ring finger protein 126): involved in, ISS; IEA; ISO
- Sh3gl2 (SH3-domain GRB2-like 2): involved in, IEA; ISO
- Tfap2a (transcription factor AP-2, alpha): acts upstream of or within, IMP (negatively regulates epidermal growth factor receptor signaling pathway) PMID:16449191
- Tsg101 (tumor susceptibility gene 101): involved in, IEA; ISO
- Zfyve28 (zinc finger, FYVE domain containing 28): involved in, ISS; IBA; IEA; ISO

Genes annotated directly: involved in, IBA (5):
Spry2 Cblb Spry3 Spry4 Spry1

Further genes annotated to more specific terms (8):
Chmp6, Gprc5a, Rab7, Snx5, Socs4, Socs5, Vps25, Zgpat

Identifier: GO:0042059
Synonyms: down regulation of epidermal growth factor receptor signaling pathway; down-regulation of epidermal growth factor receptor signaling pathway; downregulation of epidermal growth factor receptor signaling pathway; negative regulation of EGF receptor signaling pathway; negative regulation of EGF receptor signalling pathway; negative regulation of EGFR signaling pathway
Parent terms: is a regulation of epidermal growth factor receptor signaling pathway; is a negative regulation of ERBB signaling pathway
Regulates: negatively regulates epidermal growth factor receptor signaling pathway
Child terms with annotated genes: epidermal growth factor catabolic process (2); negative regulation of epidermal growth factor-activated receptor activity (9)
